Curated gene-disease associations, Comparative Toxicogenomics Database
Organism: Homo sapiens
Each line gives the genes, then the name.

RTEL1 (OMIM 616373) -> PULMONARY FIBROSIS AND/OR BONE MARROW FAILURE SYNDROME, TELOMERE-RELATED, 3
PARN (OMIM 616371) -> PULMONARY FIBROSIS AND/OR BONE MARROW FAILURE SYNDROME, TELOMERE-RELATED, 4
PRDM12 (PMID 26005867); SCN11A (PMID 24036948) -> Pain Insensitivity, Congenital
FBXO7 (PMID 25029497) -> Pallidopyramidal syndrome
GLI3 (PMID 15739154, 21532573) -> Pallister-Hall Syndrome
RSPO1 (OMIM 610644) -> Palmoplantar Hyperkeratosis with Squamous Cell Carcinoma of Skin and Sex Reversal
GJB2 (OMIM 148350) -> Palmoplantar Keratoderma with Deafness
KRT1 (OMIM 600962) -> Palmoplantar Keratoderma, Nonepidermolytic
GATA6 (PMID 22158542); PDX1 (PMID 22158542); PTF1A (PMID 15543146, 22158542, 24212882) -> Pancreatic Agenesis, Congenital
AHR (PMID 12203118) -> Pancreatic cancer, adult
EXTL3 (PMID 16874863); PTHLH (PMID 25035110); REG1A (PMID 16874863) -> Pancreatitis, Acute Necrotizing
PTHLH (PMID 22280800) -> Pancreatitis, Alcoholic
SOX3 (OMIM 312000) -> Panhypopituitarism X-linked
SERPINA1 (PMID 3259592, 6982619) -> Panniculitis, Nodular Nonsuppurative
PANK2 (PMID 14580665) -> Pantothenate Kinase-Associated Neurodegeneration
TP53 (OMIM 260500) -> Papilloma, Choroid Plexus
CASP8 (PMID 23358896); CCNA1 (PMID 23358896); VAMP7 (PMID 23358896) -> Papillomavirus Infections
CTSC (PMID 10662807, 16008657) -> Papillon-Lefevre Disease
PAX2 (OMIM 120330) -> Papillorenal syndrome
SDHAF2 (OMIM 601650) -> Paragangliomas 2
SDHC (OMIM 605373) -> Paragangliomas 3
SCN4A (PMID 1659948) -> Paralysis, Hyperkalemic Periodic
EPO (PMID 10713657) -> Paraneoplastic Syndromes
TECPR2 (PMID 23176824) -> Paraparesis, Spastic
SPG7 (PMID 11549317) -> Paraplegia
HLA-A (PMID 16538176); HLA-E (PMID 16538176) -> Parapsoriasis
CCN4 (PMID 35387687); SKIL (PMID 23590892); SMAD7 (PMID 23590892) -> Paraquat lung
TRPV4 (OMIM 168400) -> Parastremmatic dwarfism
CDC73 (OMIM 608266) -> Parathyroid Neoplasms
BCHE (PMID 2249680); PLAT (PMID 12690208) -> Paresis
INS (PMID 9861226); PMP22 (PMID 12427913) -> Paresthesia
ALX4 (PMID 11137991); MSX2 (PMID 11137991) -> Parietal Foramina
ALX4 (OMIM 609597) -> Parietal Foramina 2
MSX2 (OMIM 168550) -> Parietal Foramina With Cleidocranial Dysplasia
GIGYF2 (OMIM 607688) -> Parkinson Disease 11
HTRA2 (OMIM 610297) -> Parkinson Disease 13
SNCA (OMIM 605543) -> Parkinson Disease 4, Autosomal Dominant Lewy Body
PINK1 (PMID 19048950, 21421046, 24475098, 27003823) -> Parkinson Disease 6, Autosomal Recessive Early-Onset
PARK7 (PMID 28348719) -> Parkinson Disease 7, Autosomal Recessive Early-Onset
FMC1 (PMID 29371327); TRNT (OMIM 556500) -> Parkinson Disease, Mitochondrial
